Organism: Homo sapiens
Source: Enrichr library lncHUB lncRNA Co-Expression
Set type: genes whose expression correlates most with the named gene across public RNA-seq samples
Resource: https://amp.pharm.mssm.edu/lnchub/

Genes (100):
ADORA2A, AMPD2, ANKRD60, APBA1, C16orf82, CABP1, CALY, CAMK2B, CCDC184, CCDC188, CDH18, CDH22, CDK5R2, CELF3, CFAP20, CFAP61, CHGA, CHRNA3, CHRNB4, CNIH2, COX4I2, COXFA4L2, CPLX2, CTXN2, CYGB,
DBH, DDC, DGKB, DGKK, DLK1, DRD2, DUSP26, EEF1A2, EFNB3, EGFL7, EGFLAM, FAM162B, FAM163B, FBLL1, FIMP1, GABRD, GNAS, GPR139, GPR83, GRIK5, HAND2, HIGD1C, HSPB7, INSM1, ISL1,
KCNH2, KCNK9, KISS1R, L1CAM, LAYN, LRRC10B, MAB21L1, MARCHF11, MARCHF4, MCHR1, NEUROD4, NLRP1, NMUR2, NYAP1, PCBP3, PCDH11X, PCDH11Y, PDLIM2, PDZD7, PDZD8, PGAP4, PHOX2B, PPP2R5B, PRCD, PRLHR,
PRPH, PTPRN, QDPR, RALYL, RD3, RGS4, SCG2, SHF, SLC18A1, SLC18A2, SLC29A4, SLC35D3, SMIM3, SOBP, SPECC1L-ADORA2A, STMN2, SYP, SYT2, SYT4, SYT5, TH, TMEM145, TMEM179, TMEM204, TMTC4

Gene set: LINC02810
